# Griscelli syndrome type 3

Organism: Xenopus tropicalis
Source: Alliance of Genome Resources disease annotations
Evidence codes: IEA electronic annotation

A Griscelli syndrome characterized by isolated silvery gray sheen of the hair and hypopigmentation of the skin that has material basis in mutation in the MLPH or MYO5A genes.

Associated genes (1):
- mlph (melanophilin): implicated via orthology, IEA based on MLPH (Hsa)

Identifier: DOID:0060834
Synonyms: Griscelli-Prunieras syndrome type 3; Griscelli-Pruniéras syndrome type 3; GS3; Hypomelanosis with no immunologic or neurologic manifestations; MLPH-RELATED CONDITION
Parent terms: is a Griscelli syndrome
